Variola virus hypothetical protein (gene: A28L)
Homo sapiens, Enrichr library Virus-Host PPI P-HIPSTer 2020

Set type: human proteins that interact, or are predicted to interact, with a virus or viral protein
Resource: http://phipster.org/

Genes (162):
ACBD7, ACTA1, ACTB, AK6, ANGPT1, ANGPT2, ANGPT4, ANGPTL1, ANGPTL2, ANGPTL3, ANGPTL4, ANGPTL6, ANXA11, APLP1, ARHGAP17, ARHGAP42, ATM, ATP5F1B, BAG3, BAIAP2L2, BANF1, BRCA1, CAPN1, CAPN2, CCNL2,
CDK2, CENPA, COQ7, CTNNB1, DNM1, DR1, EP300, EPHA10, ERVK-8, ERVK-9, ESR1, EZR, FCHO2, FCN1, FCN2, FCN3, FGA, FGB, FGL1, FIBCD1, FN1, FTH1, GRB2, H2AC1, H2AC11,
H2AC12, H2AC14, H2AC18, H2AC20, H2AC21, H2AC25, H2AC4, H2AC6, H2AC7, H2AJ, H2AX, H2AZ1, H2AZ2, H2BC11, H2BC12, H2BC15, H2BC17, H2BC21, H2BC26, H2BC3, H2BC4, H2BC9, H3-3A, H3-4, H3C1,
H4C1, HERPUD2, HGS, HSCB, HSPA8, IL22, IQCF3, IQCF5, ISG15, LRPAP1, MACROH2A1, MAFB, MFAP4, MSN, MTSS2, MXRA8, NEDD8, NFYB, OR10H3, OR14L1, OR2W5, OR51G1, OR5T1, OR6S1, P08107,
PEX5L, PIN1, PKN3, PPP1CA, PPP1CB, PPP1CC, PPP2CA, PPP5C, PPP5D1P, RAD23B, RGS9BP, RHOA, RPL35, RPRD1B, SDHC, SDHD, SFN, SHARPIN, SNX1, SRC, SRD5A3, STAT1, STAT3, STX10, STX12,
STX1B, STX6, SUMO1, SUMO2, TARS1, TBP, TEX14, TIMM9, TMUB2, TNC, TPM4, TSN, TSNARE1, TUBA1A, TUBA1B, TUBB, TUBB2A, TUBB4B, UBALD1, UBALD2, UBC, UBD, UBL5, UBQLN3, UBQLNL,
UBTD1, VARS1, VCAM1, VCP, VTI1A, YWHAB, YWHAE, YWHAG, YWHAH, YWHAQ, YWHAZ, ZFAND4
